pka
Homo sapiens, Harmonizome dataset Phosphosite Textmining Biological Term Annotations

Set type: biological term
Association: protein-biological term associations by occurrence of biological term in abstracts of publications describing phosphosite on protein
Measurement: association by text-mining

Genes (470):
PJA2, SNAPIN, EZR, CA9, PPP1R3A, FOS, PSEN2, HNF4A, CHCHD3, GRK2, KCNJ13, LRP1, KCNMA1, TEK, SREBF1, TPPP, CASK, RAP1GAP, FOXO3, NDE1, SNAI1, MAPK8, KCNJ8, KCND2, NFATC1,
ATF2, PRKCA, RGS14, NR4A1, ITPKA, KCNA4, SLC25A5, PLN, VASP, SUFU, GRIA4, PPP1R14A, AQP4, PDE3B, PTBP1, ITPR3, GJA1, LRP2, MYBPC1, ITGB4, FLT3, ETV5, CAMK2A, DNM1L, DYNLRB1,
RASSF1, TNNI3, SF1, PDE4D, NCOR1, CAPN2, STAT5B, LCP1, CDC25B, ITPR1, ERBB2, VAMP2, MAZ, PPM1B, KCNJ3, AQP5, HDAC5, ATP1A1, SRF, SDC1, AKAP12, EIF2AK3, IQGAP2, CTBP1, IKBKB,
PDZK1, RPS6KB1, FXYD1, KCNJ16, NR1H3, ARPP21, RPS6KA3, KCNJ11, CDK16, CRHR1, TBXA2R, CTBP2, SLC9A3, ARHGEF7, PIK3R1, UHRF1, PTK2, CYP3A4, CACNB2, PLEC, VTN, DCX, NEDD4L, STAR, PTK2B,
IRS2, CSNK1D, RPS6KA1, YWHAZ, SGK1, OPRD1, MSN, SRI, GRIA2, MYF6, GLI1, LASP1, POU3F2, MTOR, ITGB3, CASS4, GMFB, RHOA, MYB, STK11, ATP12A, OPN4, HNRNPA1, KCNN4, MYBPC3,
KCNA1, CUX1, CAMK2B, PRKAR2A, SYN1, BRSK2, KDELR1, STMN2, TNNT2, GATA4, PREX1, MAPK3, DYNLL1, TRPC5, PPP1R9A, CTNNB1, SLITRK1, LMNA, MOS, CACNA1H, MPIG6B, PIP5K1B, DYNLT1, BRSK1, PKD2,
ATP6V1A, RASGRP2, NPR3, NF2, DUSP9, PSEN1, RET, YAP1, NCOA1, SLC14A2, CEBPB, PDE4B, PLA2G4A, SERPINF1, CETN2, RAP1GAP2, GSK3B, CHRNA4, DAPP1, EN2, MAPK9, TTN, BIRC5, PRKD1, AKAP1,
MCOLN1, MAP4K1, CLDN3, SYN3, HDAC4, WT1, GPKOW, ABCB1, MAP2, RGS13, AICDA, ACACB, SLC23A2, RASGRF1, KCNH2, GRK7, SFN, RRAD, SMTNL1, RUNX2, WEE2, NR5A1, AKT1, BAD, GP1BB,
GRM2, PIK3CG, IRS1, TRHR, PDE10A, AQP2, RAP1A, ALOX5, PPP1R1B, RELA, RB1, PRKAB1, SIK1, EIF2S1, HCN4, RARA, PTH1R, POLD3, GRIN1, TFAP2A, GSK3A, ESR1, CSK, SNAP25, NOS3,
DACT1, CACNA1C, HNRNPD, ETV1, ATF1, PRKAA1, SCN5A, GLI2, MAP3K7, PECAM1, GJA8, POU1F1, H1-4, NOLC1, RPH3A, GABRB1, MYBL2, PRKACA, ID1, FGFBP1, ARHGDIA, PKD1, NDRG1, PGAP3, PPP1R9B,
STXBP5, PDE8A, TGFB1I1, CAD, A1CF, MAPKAPK2, GRK1, TRPV1, NTRK1, RPS6, PTPN7, DPYSL2, FOXO1, ARFGEF1, MEF2C, LRP6, HSPB6, CRYAB, CEP250, KCNJ2, CIITA, RYR2, CYP17A1, NKX2-1, VDR,
NR5A2, SMURF1, ENSA, H3C1, PPP1R14C, ARPP19, RIMS1, SYN2, RMDN3, RYR1, SCN2A, GRIA1, ABCA1, CREBBP, SLC4A4, GRIN2A, TRPM8, ADD2, HDAC8, CDKN2D, AKAP13, AURKA, RPS6KA5, PLCB3, PLCB1,
TRPV5, KCNJ5, NDEL1, SLC29A1, CARM1, NHERF1, NOS1, CACNA1D, MYBL1, MC4R, CLDN5, GPLD1, PRKCZ, GABRG2, TIAM2, CHUK, FRAT1, SNPH, DPM1, SIK2, GNA13, TNP2, GFPT2, ADD1, SMN1,
AKAP9, MEF2D, KCNJ12, APC, PFKFB1, PPP1R1A, DOCK1, ALDOB, PLIN1, FLNA, PFKFB2, PFKFB3, ANKRD6, ALDOA, APOBEC3G, PRKCB, EGFR, NRGN, KCNE3, PSMC5, KCNQ1, ADCY8, CREM, STAT5A, CUL5,
SEC14L2, MAPT, STK24, GAD1, MIP, THOP1, ADRB2, PPARA, TRPV4, ITGA4, TGM2, HRAS, TH, SLC6A3, KDR, GFPT1, PDLIM4, HTR1A, ACACA, NAXE, DNAJC5, GATA3, RPLP2, NF1, SIK3,
MFN2, GRIK2, RGS4, LIPE, NFKBIA, PDE4A, H3-3B, PAK2, GABBR2, LRRK2, PRKAR1A, GABRB3, RXRA, KCNJ1, PAWR, KCNN2, UBE2I, ITPR2, ATXN1, PDE4C, MAP1LC3A, PHOX2A, SLC8A1, IGF2R, PTPN18,
TRPC6, PRKAR2B, CREB1, MED1, CLDN16, ADRB1, ABCC9, MLXIPL, SRSF1, CHRNA7, TPH2, GRIN2B, IGFBP3, INPP5D, TAL1, SOX9, GSTP1, GJD2, PTGIR, PDE3A, DTNB, PPP2R5D, CFTR, PTPN12, MARCKS,
ERN1, PRKCD, NFKB1, KCNK2, VIM, CDK1, FYN, NDUFS4, MARK3, SYT12, PPP1R14D, YWHAH, RGS18, CACNG2, ARHGEF2, GSTA4, MAPK1, MAPK14, BCAM, ATF4, CD84, RAP1B, RAF1, PPP1R12A, CAMKK1,
EEF2K, HSF1, ENAH, GRM7, ITCH, BAX, MAP2K1, AURKC, NEFL, PPP1R14B, MAPKAPK5, ABCC8, CCND1, PRKCI, NOXA1, PTPN5, PLCG1, SRC, ADCY6, PPP1R16B
